# ribonuclease H2 complex

Organism: Xenopus tropicalis
Source: Gene Ontology annotations
Aspect: cellular component
Evidence codes: IBA biological aspect of ancestor; IEA electronic annotation; ISS sequence or structural similarity

A protein complex that possesses ribonuclease H activity, in which the catalytic subunit is a member of the RNase H2 (or HII) class. For example, in Saccharomyces the complex contains Rnh201p, Rnh202p and Rnh203p.

Genes annotated directly (3):
- rnaseh2b (ribonuclease H2 subunit B): part of, IEA; ISS; IBA
- rnaseh2a (ribonuclease H2 subunit A): part of, IEA; IBA
- rnaseh2c (ribonuclease H2 subunit C): part of, IEA; IBA

Identifier: GO:0032299
Synonyms: RNase H2 complex
Parent terms: is a intracellular protein-containing complex; is a catalytic complex
